GO term: D-glucosamine biosynthetic process
Species: Candida tropicalis MYA-3404
Database: Gene Ontology annotations
Description: The chemical reactions and pathways resulting in the formation of glucosamine (2-amino-2-deoxyglucopyranose), an aminodeoxysugar that occurs in combined form in chitin.
Identifier: GO:0006042
Synonyms: chitosamine biosynthesis; chitosamine biosynthetic process; glucosamine anabolism; glucosamine biosynthesis; glucosamine biosynthetic process; glucosamine formation
Parent terms: is a D-glucosamine metabolic process; is a glucosamine-containing compound biosynthetic process
Aspect: biological process
Evidence codes: IEA electronic annotation

Genes annotated directly (1):
- GFA1 (glutamine--fructose-6-phosphate transaminase (isomerizing)): acts upstream of or within, IEA
